Organism: Homo sapiens
Source: DSigDB
Evidence: PubChem bioassay activity

Targets (4):
- ABL1 (ABL proto-oncogene 1, non-receptor tyrosine kinase)
- BRCA1 (BRCA1 DNA repair associated): Potency 10.0 uM
- NR0B1 (nuclear receptor subfamily 0 group B member 1)
- RIN1 (Ras and Rab interactor 1)

Compound: 7-Hydroxyflavone
